Organism: Homo sapiens
Source: Harmonizome dataset CCLE Cell Line Gene Expression Profiles
Set type: cell line
Association: gene-cell line associations by differential expression of gene across cell lines
Measurement: gene expression by microarray

High expression (553):
CATSPER1, THSD4, SPMIP4, LOC100130331, LOC100507065, NECAB2, CSN1S1, ARFGAP1, ADGRL4, NBR1, LOC143188, PEF1, ZHX3, GALE, RNF181, VPS39, LTBP3, IK, CLSTN1, THEMIS2, CCNL2, LOC148413, STX16, PID1, INHBA,
CD209, KIAA0319L, TIE1, LHX1, CZIB, TPCN1, SMR3A, PATE1, NAA11, UCN, PRKAG1, HMGCL, CUL7, NOTCH4, ARAP3, BET1L, AGBL2, RPL11, TM9SF4, MYG1, PLPP3, TSC2, SNTG1, GTF2F1, ZFC3H1,
TRPT1, SKIC2, NCKAP5, HTN3, SIRPG, CABS1, OPRPN, SMR3B, HOXA3, CCBE1, THG1L, ZSWIM1, CTSA, INTS11, VPS16, TMEM132D, EMC1, DDO, PHF1, PAPPA, VPS9D1, GANAB, MVB12A, FAM174B, PLEKHM2,
LRRC47, ENTPD4, RER1, RARS1, DMAP1, ARHGEF4, VIPAS39, TGFBR2, TNFSF11, CSN3, GLIS3-AS1, CSN2, DALRD3, NRDC, TAF12, MMP13, PRAF2, LETMD1, DTWD1, CPNE1, PRPF6, RGL2, ABL1, CAST, CXCL6,
LYPLA2, NF1, UBE3B, NKIRAS2, LOC727924, KPNA6, ACOT8, AAR2, LOC100506827, HELZ2, PTPRU, PFDN5, PLEKHA7, PRR29, SPACA6, ANKRD50, SF3B2, LTBP4, LOC284080, ADAMTS5, GFOD3P, AGXT2, EIF3G, IGBP1, IFT52,
TRIM8, MSR1, STATH, PDPN, LOC100506272, GUCY1A2, ASXL1, ING4, FMNL3, ZNF471, ACSS3, LINC00470, RSPO4, ABCA1, TSG101, PNPLA6, HDLBP, MTHFR, ARL6IP4, EML3, SYS1, HTR7, FBXW11, NDRG3, ODAD2,
ANKRD33, FDCSP, NEURL2, FOXP1, SCAND1, NOX4, EIF3I, TMEM223, ERGIC3, NFS1, PTGFR, TMEM101, PRKCSH, ASAP3, ATG14, ARMCX4, FBXL14, IDO2, OR4N4, ZNF446, NFKBIZ, MYL6B, COLEC10, SYF2, MRPL10,
ARCN1, GMPR2, ZNF436-AS1, TLCD2, DDOST, CHID1, TMEM179B, PCED1A, SLC35H1, KIF3B, MOCS3, SCRN2, PIGT, TMEM198B, HEXA, ITCH, FUCA1, ORAI3, LOC100131564, PNPLA2, UBE4B, HTN1, TMEM222, IL13RA2, TRIML2,
LOC100507547, NOC2L, CSNK1G3, CUL4B, SETD1B, LOC100505715, CEP104, TOX2, ARFIP2, LOC100505664, SOX12, TRMT112, CARS1, APCDD1L, LVRN, SMOC1, LOC100506548, STX8, DUSP10, CAMTA2, USP11, ADPRS, BBS1, EHBP1L1, SCARF1,
ELP2, SPAG4, UBA6, SPOCD1, CPA4, SLFN5, ZNF581, MTG2, SERINC3, MFAP2, STAT2, STK36, ZNF404, P3H3, IL4I1, FBXL4, BSDC1, SCN1B, LENG1, CCNI, INAFM1, SRRM1, LRRC41, SORBS2, CALCOCO1,
GRB14, GPATCH3, MAGEB2, PLTP, NOL4L, DNAJC7, RGSL1, RPL28, RGS2, ATP6AP1L, NUCB1, GALNT15, FBLN7, MRI1, DELE1, UBA7, WHR1, RUSF1, AHI1, HGS, CLINT1, RPLP2, AMPD2, PIANP, RELA,
PFDN6, SPSB3, PANX3, EIF4G3, UBXN6, HCFC1R1, SEC24C, MEFV, PTPRS, GRN, CRELD1, ADGRE1, MOB3C, TPP1, CLCN6, RING1, RTF2, RAI14, DDX27, SAXO4, ZPR1, PHLDA1, DCTN4, FNDC11, ERGIC1,
ZBTB4, COQ5, ZFPL1, DHDDS, PLD1, PCGF2, PATE2, QARS, UBR4, CHRDL1, BLTP1, MARK4, CDON, TRPC4AP, COL5A2, SZT2, SEMA3F, NEK9, NECAP2, DBP, BMERB1, PAN2, NETO1, EFNA5, TUBG2,
TGIF1, FER1L4, CHST6, LOC100270804, NCOA6, TECPR2, NUDT22, PEX16, PCDHGC3, PTGES, FPR1, MAN2C1, KLHL17, NCAM1, FBLIM1, DNHD1, CSNK2A1, CSNK1D, DMBT1, CD40, LOC400655, TGM2, AIP, LOC401320, CHMP2A,
WDR70, LZTS2, MED19, ZC3H12A, PDE8A, VPS33B, MAP3K7, NRIP1, YPEL4, ADAM21, MTF1, MRGPRX3, DNAJC14, UBL7, COG7, MGAT4B, GOLGA3, CDH13, AP2A2, GPC6, H6PD, ABHD14B, CIZ1, MAT2A, ARHGEF17,
SSU72, PDE7B, FNBP4, DKK2, DNAJC18, MYCT1, HEMK1, BHLHE41, IGSF22, LMAN1, TAF10, RIC8A, TMEM230, MAP2K5, ELMO2, PER3, SIRPD, WDR19, NKAPD1, KCNJ2-AS1, PPIL3, DIDO1, IL24, TGOLN2, BLID,
ACVR2A, ST3GAL3, FBXW9, B4GALT7, NTN5, LOC442028, MAP3K12, DLGAP4, DUSP1, POLL, MKNK2, RBMX2, B3GALT6, SLC5A4, EPB41L4A-AS1, SMAD3, GPX4, CDH9, LSAMP, CTSO, CAMLG, MAGEB1, NFE2L1, ECE1, RSAD1,
NAGS, EHD3, USP40, KRT27, F2RL2, RNF123, BTF3, NME3, EDIL3, LY6S-AS1, DOK5, HIC1, ANKDD1A, RFNG, PLA2G2D, IDO1, CYP7A1, HEATR6, TTC9C, CTSZ, PIP5K1C, ESRG, AGO3, RAB24, VAMP5,
ZNF778, CHD4, CSNK1E, RRAS, PCYOX1L, LINGO2, NFKBIL1, PHF24, IRF3, ARFGEF2, MST1, SMIM26, INPPL1, TBC1D20, PTP4A2, MTHFSD, RALGAPB, AURKC, RHOXF1, TLR2, SNX21, FRG2C, ATP8B5P, UBE4A, LOC100130428,
CXCL1, COPS2, AGBL5, UQCC1, APMAP, YTHDF1, DOCK6, TM7SF2, CDH18, APBB3, SNX33, C9orf57, OTUD5, LOC100505918, KCTD2, PTPN14, WASF2, SART1, PDE10A, BRD3OS, CFB, AQR, SLC13A1, CDKN1C, SFRP1,
TSPYL3, TAF1, GPKOW, LOC100286925, ARAP1, HARS2, IL6, UGCG, RNF145, CYP2E1, PLK3, TOX4, TCEA2, ZNFX1, MPI, SGSM2, PSMD9, MKX, TPD52L2, ARFRP1, RLF, GDNF, PUM1, DENND2B, KLHL26,
PIDD1, ATM, SIRPB1, CNP, B3GNT1, ANGPTL7, DVL1, AKIP1, GCN1, PPIE, UBE2Z, GPR4, DPM2, DZANK1, DAZAP2, COL16A1, LIMCH1, SFSWAP, MAN1B1, DPP8, MIR100HG, CDK9, SLC39A14, PELI3, SLC26A8,
RNF214, KRTAP4-7, SIN3B

Low expression (673):
ORC6, KPNA2, CKAP2, MORN1, CIBAR1-DT, PRDM14, ACTL6A, HDIP1, SLC52A1, MTFR2, RGL4, GEN1, LRR1, DSCC1, TTF2, NOCT, CHAC2, SPATC1, SLC16A8, FTHL17, RNASE11, PKMYT1, SACK1F, NCAPG2, ZNF367,
CPAP, MYBL2, MAD2L1, CENPO, ABCB10, RINT1, CENPL, MSH4, CDCA2, TICRR, CCNA2, YWHAH, METTL21A, LUC7L2, MPC2, CFAP20, BRCA2, KIF23, SUCLA2, FIRRM, H4C1, DCTPP1, SHCBP1, SKA3, SRP9,
PUS7, NEUROG2, IL4, CDC45, TRA2B, ABO, DIAPH3, DEFB123, ZNF107, ATAD2, NFX1, TMEM14B, GRIN3A, ADGRA1, LOC255654, GJB5, RAD51, PAQR4, RHEB, MELK, CHD1L, ATP5PF, HSF4, CD37, CENPM,
SPESP1, TOMM5, DBF4, ZNF326, PIF1, BRCA1, SLC1A7, MCM5, MCM4, BRDT, ANP32E, ACYP1, CCDC185, RECQL4, CDCA3, ATP1B3, SUV39H2, MRPL50, KISS1R, PRCC, NDC80, TOPBP1, CYTL1, HSPA14, NDUFA6,
HOXC5, FAM181A, PCDH19, NUF2, TK1, CFAP73, NDUFA5, EXO1, DDX39A, MASTL, POMC, GTSE1, ITPK1, MRPL15, SPAG5, DBR1, ECT2, TTLL12, MIS18BP1, CEP55, FOXM1, DBH, CIAPIN1, POP1, WFDC13,
CCNE2, KIF20B, CKS2, NUP35, STIL, DTL, UPB1, ATP5MF, ARHGEF16, GINS2, LSM5, RAD51AP1, POLQ, OTUD6B, ESPL1, ABCE1, C21orf91-OT1, BORCS8, PTGDR2, NCAPH2, PRPF38B, CIP2A, CHAF1A, POLE2, RAD54B,
SPC25, LZTS1, ISOC1, CASZ1, AGR3, RGS16, CENPN, WDR62, LOC286359, HAUS8, CENPK, LSMEM2, PPM1F, CASQ2, ZWINT, BARD1, AOAH, ITIH6, PAXIP1, CHST8, ING3, CENPE, DCK, PALM, RHBG,
GCK, LINC00482, MTERF3, METTL27, SLC27A4, NCAPG, SLC6A18, ALG10, LOC100505710, KIF11, ORC5, UBXN2A, TADA1, MCM10, PLK4, LOC100128361, HAT1, DUSP2, RMI1, CMC2, STXBP3, ITK, TTK, CACYBP, SFRP4,
LMOD2, SGPP2, LRRC37A5P, RNF186, ANLN, CENPI, CXCR3, ELN, NCAPH, E2F8, MUC6, CHRND, ESCO2, DLD, FOXE3, ZBED4, CENPU, STAR, SNHG15, NAALADL2, RBM12B-AS1, NTN3, PTGIS, RFC3, REEP4,
SLC25A44, POP7, CYLC2, BRIP1, LINC02875, CRCP, KIF14, WDR38, SLC25A40, BLOC1S2, PSG9, BUB1B, LOC100507316, TOR3A, NDUFB3, FANCI, MYLK2, JSRP1, RRM2, GMNN, KMO, GFM1, SLAMF1, IDI1, ERCC6L,
MYL12B, FYB2, SMC2, MED21, UBR3, KIF22, EXTL1, CYB5R5, METTL13, LIMS2, LSM4, UBAP2, SGO2, LOC100506071, PCDH11Y, CDKN3, CEP135, PIGX, NUP50, MRPL19, TMEM11, PAXX, OR1Q1, MKI67, C2CD3,
CDK1, IER5, LOC339298, CENPA, DNA2, KIFC1, TGM6, C20orf144, SSTR4, HBQ1, RACGAP1, TMEM60, RABIF, MRPS14, SFT2D2, CDC6, LNPK, DENND6A, ADAMTS2, PHF5A, CSTL1, FLJ25758, RNF6, SLC9A3, PSMG1,
POMP, GINS3, BHMT, ADRA1A, HMMR, CALHM3, TRPC7, IRAG1, KRIT1, TIMM17A, DUSP12, ARL6IP1, MAGOHB, CYP2A7, SKA1, TNNT3, NEURL1, OIP5, TACC3, CALML5, BORA, SMIM43, LIN9, DTD2, NUSAP1,
GHRL, LOC100505835, PDCD10, FANCC, BUB1, SLC19A1, KIF4A, MRPL13, CDC25A, SLC25A16, ASPM, CENPW, RDH12, ZNF92, DDIAS, XRCC2, LIMK2, NDUFB2, TRAIP, RNF126P1, TCF19, PHKB, TUB, KRT16, DLGAP5,
NUDT15, HELLS, ITPRID1, DCPH1, SNU13, CTCF, C9orf152, NR1I3, EFNA3, CRIP3, CENPF, CDH24, DBI, TBATA, OBI1, AMELX, INS, STX6, EZH2, CDCA8, KNL1, TMOD4, MYH4, NLN, LY9,
B3GALNT2, CCT3, ENTREP2, UBE2T, CMC1, IQCF1, CRB3, CHTF8, MAP1A, ACADM, SBSN, TCP1, SELENOI, NUP153, POLE3, RPRM, PBK, CTSG, GCLM, NIPSNAP3A, SLBP, DTYMK, CCNP, CHD9, HDAC2,
UBA2, FAIM2, COXFA4, CNOT9, CCDC140, POLR3H, CIB4, FBXO11, YEATS4, IBTK, MYOZ1, ZACN, PPY, KCNA2, VDAC3, MND1, CYP51A1, DEPDC1B, UQCRB, PCNA, HJURP, TRAV27, FDPS, PARPBP, NAF1,
STK32C, HIGD1A, HNRNPAB, POC1A, SLC26A1, KRT25, DCLRE1B, ZNF219, SDF2L1, PNO1, MRPL9, CHAMP1, TP53I11, IREB2, TYMS, PSPH, GTF2F2, MCM9, WFDC6, TCL1B, ALDOC, SEZ6, E2F1, AQP8, LOC100506557,
UCK2, FAABTP, CAPZA2, HEATR3, CLN6, ALDH9A1, FANCD2, MCM6, PHF21B, ACSBG2, GYG2, MAP2K4, RSRC1, UCHL3, DERA, PUM3, SRD5A3, CCNB1, CDCA5, KIF15, SUV39H1, JTB, TTC16, ARMC8, GJB1,
AIRE, FANCA, NEU2, LYPLA1, SH2D6, C21orf58, HS6ST3, BIRC5, NAA50, OTOGL, ARPC5, LGALS14, TENT4B, ZNF786, HMGN3, UMPS, HAPLN4, POLA2, SRRT, TRIP13, RPA4, ABCB8, RP2, TRAPPC13, H4C4,
GINS1, NGB, CYTH4, RFC4, PWRN1, SIM1, PIGW, CLPX, ARHGAP11A, SWT1, LRRC19, SPRTN, GFOD2, VWA7, TNP2, ACTR3, RFC2, TFRC, MZT2B, MED4, NUP93, ABI1, BANP, DHX9, PSRC1,
LOC285627, UBE2Q1, NEXMIF, IMMP1L, ARR3, ARHGAP39, CRMP1, HAMP, TEDC2, CD177, TSEN15, ATP5MC3, CCT6A, PRRG3, ZNF394, SLC25A25, CDKL5, CHAF1B, ANGPTL3, IFNG, TAF5L, ADRA2C, CHCHD3, SPATA31H1, SRRM3,
TOP2A, ZNF366, CEP78, ZBTB37, ADAM33, BLM, TMEM97, SLC25A19, NFATC2, C2orf76, LMNTD1, CBLC, ZWILCH, ANKRD19P, UBE2D2, TAFA5, INIP, ZFAT, PSMA2, CYP4F8, CHRNA2, WDR43, DIP2C, LOC100130705, GATA1,
GGCT, ANKRD2, SNRPD3, SLC7A6, PTCRA, NFASC, C8G, HSP90AA1, TRAF4, NXPH4, CSNK1G2-AS1, CRYBA2, ADARB2-AS1, RAX, KCNA10, DNM1L, LOC100130100, PCLAF, COX20, CCNB2, NPR1, CLEC10A, PRR5, SNRPD1, MTMR6,
PRC1, SFXN5, ACADL, ADD2, MDM2, STMN1, PNPLA1, NFATC3, MTPAP, XPO1, CYP7B1, GLRA2, PRAMEF11, DGCR2, NUP205, DMTF1, CHMP5, GDF3, HCRTR2, NPPB, HBBP1, MTHFD1, H2BC14, TFDP1, CHCHD5,
MT3, CDC25C, ERVMER34-1, C4orf46, CBLIF, ALDH3B2, JMJD8, LEP, SH2D1A, FANCL, TNFRSF18, NEK2, ELFN1, DOK3, AP5M1, ASF1B, NUDCD2, TMEM14A, ACBD6, ABLIM2, SPINT3, LMBR1, WDR77, CCDC66, EME1,
LRRC4, RAMP3, ZNF552, LOC100287576, LINGO3, PRORP, LOC81691, GADD45G, CNGB1, C1D, PPIL1, RIMBP2, FLRT1, CHORDC1, HNRNPD, H4C13, ZNF746, TMEM252, STAG3L4, ERICH5, HMGB1, PRDX4, DBF4B

Gene set: BCPAP
Human papillary thyroid carcinoma derived cell line. (BRENDA Tissue and Enzyme Source Ontology, BTO_0004736)
